Organism: Drosophila melanogaster
Source: Gene Ontology annotations
Aspect: biological process
Evidence codes: IMP mutant phenotype

Genes annotated directly (1):
- Tmem63 (Transmembrane protein 63): involved in, IMP PMID:35780140

GO term: detection of humidity stimulus involved in sensory perception
The series of events in which a humidity stimulus is received and converted into a molecular signal as part of the sensory perception of humidity.
Identifier: GO:0098512
Parent terms: is a detection of stimulus involved in sensory perception; is a detection of humidity; part of sensory perception of humidity
